# abnormal azygos vein topology

Organism: Mus musculus
Source: Mouse Genome Informatics, Mammalian Phenotype annotations of single-gene genotypes

abnormal position(s) of the unpaired vein which in humans arises from the right ascending lumbar vein or the vena cava, enters the thorax through the aortic orifice in the diaphragm, and terminates in the superior vena cava; unlike humans, mice have a single and left-sided azygos vein that develops from the paired embryonic cardinal venous system and drains most of the right and left thoracic walls into the left anterior vena cava

Genes whose perturbation gives this phenotype (6):
- Cfap53 (cilia and flagella associated protein 53): Cfap53<em1(IMPC)Wtsi>/Cfap53<em1(IMPC)Wtsi>
- Rpgrip1l (Rpgrip1-like): Rpgrip1l<tm1a(EUCOMM)Wtsi>/Rpgrip1l<tm1a(EUCOMM)Wtsi>
- Chtop (chromatin target of PRMT1): Chtop<tm1a(EUCOMM)Wtsi>/Chtop<tm1a(EUCOMM)Wtsi>
- Dnaaf11 (dynein axonemal assembly factor 11): Dnaaf11<tm1.2Hmd>/Dnaaf11<tm1.2Hmd> PMID:27353389
- Cfap45 (cilia and flagella associated protein 45): Cfap45<em1Hmd>/Cfap45<em1Hmd> PMID:33139725
- H13 (histocompatibility 13): H13<tm1b(KOMP)Wtsi>/H13<tm1b(KOMP)Wtsi>

Identifier: MP:0013858
Synonyms: abnormal vena azygos topology
Parent terms: is a abnormal azygos vein morphology
